Gene-disease associations from all sources, text mining included, DisGeNET
Organism: Homo sapiens

Acquired cystic kidney disease: EPO, PCNA
Acquired deformity of finger: HPGD, GDF5, IKBKG, SOST, PIEZO2
Acquired factor X deficiency disease: VWF
Acquired flat foot: ELN, ALDH18A1, PDPN, AUTS2
Acquired generalized lipodystrophy: LEP, LMNA, PLIN1
Acquired hearing loss: GJB2, TMTC4
Acquired hypofibrinogenemia: ASPG
Acquired hypophosphatemia: FGF23
Acquired methemoglobinemia: G6PD
Acquired nasolacrimal duct obstruction: DCR
Acquired obstructive azoospermia: CFTR
Acquired platelet disorder: GP6
Acquired prion disease: PRNP
Acquired purpura fulminans: PROS1
Acquired renal cystic disease: HILPDA
Acquired sensorineural hearing loss: GSTM1, GSTM2
Acquired thrombocytopenia: THPO, ANKRD26, CRYL1, KIR2DS2
Acquired torsion dystonia: PNKD
Acquired trigger finger: PIP
Acral blistering: FERMT1
Acral dystrophic epidermolysis bullosa: COL7A1
Acral self-healing collodion baby: TGM1
Acroangiodermatitis of skin: PROC
Acrobrachycephaly: FGFR2
Acrocallosal syndrome, Schinzel type: GLI3, SUFU, KIF7
Acrocapitofemoral Dysplasia: IHH
Acrocephalopolydactylous Dysplasia: MYO5A, RAB27A
Acrocephalopolysyndactyly: RAB18, TBC1D20, FGFR2
Acrocephalosyndactylia: FGFR2, TWIST1, FGF8
Acrodermatitis: SLC39A4, ITPR3, PSMB9, MKLN1, SLC30A4
Acrodermatitis atrophicans chronica: RHOBTB2
Acrodermatitis continua of Hallopeau: IL36RN, AP1S3, FGFR3
Acrodysostosis 1: PRKAR1A
Acrofacial dysostosis Rodriguez type: SF3B4
Acrofrontofacionasal dysostosis syndrome: NBAS
Acrogeria: COL3A1
Acrogeria, gottron type: COL3A1
Acrokeratoelastoidosis of Costa: ACP1, SI, MGAM
Acrokeratosis: ATP2A2, PTEN, NAT9
Acrokeratosis Verruciformis of Hopf: ATP2A2
